cutaneous lupus erythematosus
Danio rerio, Alliance of Genome Resources disease annotations

A lupus erythematosus that causes skin lesions on parts of the body that are exposed to sunlight.

Identifier: DOID:0050169
Synonyms: subacute cutaneous lupus erythematosus
Parent terms: is a skin disease; is a connective tissue disease; is a lupus erythematosus
Child terms with annotated genes: Chilblain lupus (1)
Evidence codes: IEA electronic annotation

Associated genes (20):
- cd40 (CD40 molecule, TNF receptor superfamily member 5): marker via orthology, IEA based on CD40 (Hsa)
- si:cabz01093077.1 (si:cabz01093077.1): marker via orthology, IEA based on CCR3 (Hsa)
- zgc:103601 (zgc:103601): implicated via orthology, IEA based on NAT2 (Hsa)
- mhc2daa (major histocompatibility complex class II DAA gene): implicated via orthology, IEA based on HLA-DQA1 (Hsa)
- mhc2dga (major histocompatibility complex class II DGA gene): implicated via orthology, IEA based on HLA-DQA1 (Hsa)
- plex9.2 (PML-like exon 9.2): implicated via orthology, IEA based on Trex1 (Mmu)
- anxa1b (annexin A1b): implicated via orthology, IEA based on ANXA1 (Hsa)
- anxa1a (annexin A1a): implicated via orthology, IEA based on ANXA1 (Hsa)
- si:busm1-194e12.8 (si:busm1-194e12.8): implicated via orthology, IEA based on HLA-DQA1 (Hsa)
- anxa1d (annexin A1d): implicated via orthology, IEA based on ANXA1 (Hsa)
- ccr11.1 (chemokine (C-C motif) receptor 11.1): marker via orthology, IEA based on CCR3 (Hsa)
- si:dkey-78a14.4 (si:dkey-78a14.4): implicated via orthology, IEA based on NAT2 (Hsa)
- si:dkey-78a14.5 (si:dkey-78a14.5): implicated via orthology, IEA based on NAT2 (Hsa)
- anxa1c (annexin A1c): implicated via orthology, IEA based on ANXA1 (Hsa)
- il17a/f3 (interleukin 17a/f3): marker via orthology, IEA based on IL17A (Hsa)
- zgc:101040 (zgc:101040): implicated via orthology, IEA based on NAT2 (Hsa)
- cd40lg (CD40 ligand): marker via orthology, IEA based on CD40LG (Hsa)
- il17a/f1 (interleukin 17a/f1): marker via orthology, IEA based on IL17A (Hsa)
- zgc:123107 (zgc:123107): implicated via orthology, IEA based on HLA-DQA1 (Hsa)
- si:rp71-1f1.5 (si:rp71-1f1.5): implicated via orthology, IEA based on NAT2 (Hsa)

Further genes annotated to more specific terms (1):
- samhd1a (SAM domain and HD domain 1a)
